# Gamma delta(γδ) T cell, Undefined, Melanoma

Organism: Mus musculus
Source: CellMarker 2.0
Tissue: Undefined
Condition: Melanoma

Marker genes (2):
- γδTCR: experiment (PMID 34261797)
- Cd3e (CD3 antigen, epsilon polypeptide): reported as CD3; experiment (PMID 34261797)

Cell Ontology: CL:0000798
Papers: Low-dose targeted radionuclide therapy renders immunologically cold tumors responsive to immune checkpoint blockade. Science translational medicine 2021 (PMID 34261797)
